Organism: Homo sapiens
Source: Gene Ontology annotations
Aspect: biological process
Evidence codes: IBA biological aspect of ancestor; IDA direct assay

Genes annotated directly (4):
- AKIRIN2 (akirin 2): acts upstream of positive effect, IDA PMID:34711951
- CUL3 (cullin 3): involved in, IDA PMID:27561354
- KLHL15 (kelch like family member 15): involved in, IDA PMID:27561354; IBA
- UBR5 (ubiquitin protein ligase E3 component n-recognin 5): involved in, IDA PMID:37478846; IDA PMID:37478862

GO term: nuclear protein quality control by the ubiquitin-proteasome system
A protein quality control pathway that results in the breakdown of misfolded, damaged or unassembled proteins via a mechanism in which the proteins are ubiquitinated, and then targeted to nuclear proteasomes for degradation.
Identifier: GO:0071630
Synonyms: nucleus-associated proteasomal ubiquitin-dependent protein breakdown; nucleus-associated proteasomal ubiquitin-dependent protein catabolism; nucleus-associated proteasomal ubiquitin-dependent protein degradation; ubiquitin-dependent catabolism of misfolded proteins by nucleus-associated proteasome
Parent terms: is a protein quality control for misfolded or incompletely synthesized proteins; is a proteasome-mediated ubiquitin-dependent protein catabolic process; part of cellular response to misfolded protein
